GO term: glutaminyl-tRNAGln biosynthesis via transamidation
Species: Rattus norvegicus
Database: Gene Ontology annotations
Description: A tRNA aminoacylation process in which glutaminyl-tRNAGln is formed by a tRNA-dependent two-step pathway. In the first step a non-discriminating glutamyl-tRNAGlx synthetase generates the misacylated L-glutamyl-tRNAGln species, and in the second step it is amidated to the correctly charged L-glutaminyl-tRNAGln by a glutamyl-tRNAGln amidotransferase.
Identifier: GO:0070681
Parent terms: is a tRNA aminoacylation
Aspect: biological process
Evidence codes: IBA biological aspect of ancestor; IEA electronic annotation; ISO sequence orthology

Genes annotated directly (3):
- Gatc (glutamyl-tRNA amidotransferase subunit C): involved in, IBA; IEA; ISO
- Qrsl1 (glutaminyl-tRNA amidotransferase subunit QRSL1): involved in, IBA; IEA; ISO
- Gatb (glutamyl-tRNA amidotransferase subunit B): involved in, IBA; IEA; ISO
